Gene set: PMC9538974-JCB 202111137 TableS3.xlsx-AD16 EX527 Up Genes GO BP-Unnamed 101
Species: Homo sapiens
Database: Enrichr library Rummagene signatures
Study: PMC9538974
Set type: gene sets mined from supplementary tables of open-access papers
Resource: https://rummagene.com/

Labelled up (18):
- TENM4 (teneurin transmembrane protein 4)
- ANKS1A (ankyrin repeat and sterile alpha motif domain containing 1A)
- FBLIM1 (filamin binding LIM protein 1)
- PLXND1 (plexin D1)
- ARHGAP26 (Rho GTPase activating protein 26)
- AFDN (afadin, adherens junction formation factor)
- ZNF106 (zinc finger protein 106)
- FBXO32 (F-box protein 32)
- WWP2 (WW domain containing E3 ubiquitin protein ligase 2)
- TCIRG1 (T cell immune regulator 1, ATPase H+ transporting V0 subunit a3)
- ALDH3A2 (aldehyde dehydrogenase 3 family member A2)
- TBCD (tubulin folding cofactor D)
- PDLIM5 (PDZ and LIM domain 5)
- C3 (complement C3)
- IRAK1 (interleukin 1 receptor associated kinase 1)
- GFRA1 (GDNF family receptor alpha 1)
- UBASH3B (ubiquitin associated and SH3 domain containing B)
- STOX1 (storkhead box 1)
